regulation of extent of cell growth (GO:0061387)
Caenorhabditis elegans, WormEnrichr library GO Biological Process AutoRIF Predicted zscore

Set type: genes predicted for the term from their co-expression with genes already linked to it

Genes (200):
abts-3, acr-12, acr-2, apt-9, arcp-1, arrd-22, B0222.1, B0294.1, C01C4.2, C02B8.3, C04F6.7, C12D5.4, C13G3.1, C15C7.4, C34B4.3, capa-1, cha-1, clh-2, cof-2, daf-7, del-1, del-8, droe-4, exp-2, F02C12.2,
F07B10.4, F09E10.7, F09G8.5, F15A4.5, F23D12.3, F32B4.5, F42E11.3, F43C9.2, F44G4.7, F46A8.7, F54G2.1, F57C7.4, flp-1, flp-12, flp-14, flp-15, flp-19, flp-2, flp-5, flp-9, frpr-2, frpr-6, gbb-2, gcy-18, gcy-32,
glr-1, glr-5, gpr-158, grl-8, H11E01.3, ift-139, ins-22, ins-23, ins-24, ins-26, ins-28, ins-3, ins-30, ins-32, ins-9, irk-1, K02F2.5, K03H6.4, K04E7.1, K09E4.4, kcnl-1, kcnl-3, kcnl-4, klp-13, kvs-1,
kvs-2, lgc-12, lgc-24, lgc-26, lgc-36, lgc-38, lgc-4, lgc-57, lgc-58, lim-4, lron-4, lron-5, lron-6, lurp-4, M04D8.7, madd-4, mec-1, mec-10, mec-12, mec-17, mec-18, mec-7, mec-9, mps-1, mtd-1,
nhr-158, nhr-189, nhr-196, nlp-14, nlp-17, nlp-21, nlp-50, nlp-57, nlp-64, nlp-80, nlp-99, nmr-2, npr-16, npr-18, npr-27, npr-28, npr-29, npr-43, nrx-1, nssp-19, nssp-30, nssp-36, nssp-50, nssp-51, nssp-52,
nssp-53, nssp-54, nssp-55, nssp-58, nssp-6, nssp-79, nssp-80, nssp-86, oig-5, osm-1, osm-10, osm-5, pdf-1, pgal-1, pghm-1, pyt-1, R102.1, R102.2, R11D1.7, R13H7.2, rbf-1, sbt-1, ser-2, slo-2, snet-1,
snn-1, sphr-1, sra-12, srd-27, srd-28, srh-29, sri-29, sri-45, srsy-2, srw-10, srx-73, srz-47, str-44, T01C8.3, T02D1.4, T04A8.18, T05H10.8, T06E4.7, T06G6.3, T09A5.14, T10G3.8, T20F5.8, T22F7.4, T27A10.2, T28D6.5,
tbc-18, tmem-132, tsp-7, ttr-39, tyra-3, unc-104, unc-25, unc-46, VM106R.1, W02C12.2, W05F2.7, xbx-9, Y102A11A.9, Y106G6G.2, Y41C4A.17, Y73F8A.5, ZC132.11, ZC132.3, ZC132.9, ZC443.4, zig-2, ZK418.10, ZK470.1, ZK54.3, ZK622.5
